abnormal platelet adp level
Mus musculus (genes given as human orthologs), Harmonizome dataset MPO Gene-Phenotype Associations

anomaly in the amount of the major energy source adenosine diphosphate produced by dense bodies located in platelets (Mammalian Phenotype Ontology, MP_0009556)

Link: http://www.informatics.jax.org/searches/Phat.cgi?id=MP:0009556
Set type: phenotype
Association: gene-phenotype associations from phenotyping studies of knockout mice
Measurement: association by various assays depending on phenotype

Genes (7):
- AP3B1 (adaptor related protein complex 3 subunit beta 1)
- DOCK7 (dedicator of cytokinesis 7)
- RAB27A (RAB27A, member RAS oncogene family)
- LYST (lysosomal trafficking regulator)
- HPS1 (HPS1 biogenesis of lysosomal organelles complex 3 subunit 1)
- HPS5 (HPS5 biogenesis of lysosomal organelles complex 2 subunit 2)
- BLOC1S6 (biogenesis of lysosomal organelles complex 1 subunit 6)
